Set: Mouse 129 L2/3 IT APr
Species: Mus musculus
Database: Enrichr library Allen Brain Atlas 10x scRNA 2021
Set type: marker genes of a cell type
Resource: https://portal.brain-map.org/

Up-regulated or higher (14):
- 1810034E14Rik (RIKEN cDNA 1810034E14 gene)
- Cdc14b (CDC14 cell division cycle 14B)
- Cdh7 (cadherin 7, type 2)
- Ctnna3 (catenin alpha 3)
- Homer2 (homer scaffolding protein 2)
- Lpp (LIM domain containing preferred translocation partner in lipoma)
- Mei4 (meiotic double-stranded break formation protein 4)
- Pcdh11x (protocadherin 11 X-linked)
- Rfx3 (regulatory factor X, 3 (influences HLA class II expression))
- Rogdi (rogdi homolog)
- Rxfp1 (relaxin/insulin-like family peptide receptor 1)
- Slc4a4 (solute carrier family 4 (anion exchanger), member 4)
- Sntb2 (syntrophin, basic 2)
- Tcerg1l (transcription elongation regulator 1-like)

Down-regulated or lower (191):
1500011B03Rik, A230057D06Rik, Abhd12, Adar, Adcy1, Adgrl1, Akap11, Aldoa, Amph, Anapc16, Ankra2, Ano3, Ap2a2, Ap2b1, Ap2m1, Aplp2, Arfgef3, Arhgap32, Atp5f1a, Atp5f1b, Atp5pb, Atp6ap1, Atp6ap2, Atp6v0e2, Atp6v1b2,
Atp6v1c1, Atp6v1e1, Atp6v1g1, Bag1, BC005624, Bend6, Bex3, Bltp1, Bpnt2, Cacna2d3, Casc3, Cbarp, Cdc42, Cdip1, Cend1, Cep170b, Cetn3, Chd3, Clip3, Clstn3, Cltb, Cnrip1, Commd6, Cops9, Cplx1,
Csmd3, Ctsb, D8Ertd738e, Dnm1, Dnm1l, Dusp3, Eef2, Efhd2, Eid1, Eif3j1, Elavl2, Elavl4, Epb41l1, Epm2aip1, Erc2, Faim2, Rufy3, Gdap1, Gdi1, Ghitm, Gnl3l, Got1, Got2, Grina, Hectd4,
Hnrnpk, Hspa4l, Hspa8, Hycc2, Ids, Iqcb1, Itfg1, Itm2b, Jakmip2, Kidins220, Kif5a, Kifap3, Klc1, Ldlrad4, Lrp11, Mad1l1, Map4, Map7d2, Mapk9, Mdh1, Micu3, Mien1, Mlf2, mt-Nd3, Mt3,
Mtch1, Ncbp2as2, Necap1, Nfe2l1, Nisch, Nmt2, Nrn1, Nrsn1, Nrxn2, Nsg1, Pafah1b2, Pcbp2, Pcif1, Pdxp, Pebp1, Pex5l, Pfdn2, Pgam1, Pgk1, Phf20l1, Pip5k1c, Pkm, Plekhb2, Polr2m, Ppp2ca,
Ppp2r1a, Prkaca, Prkcb, Ptpn4, Ptpn9, Ptprg, Ptprn, Purg, Rab1a, Rab3a, Ralbp1, Rapgef4, Reep5, Rnf14, Rnf220, Robo2, Rps20, Scamp5, Selenok, Selenom, Septin3, Septin7, Serpini1, Skp1, Slc24a2,
Slc6a17, Smim13, Sms, Snap47, Snca, Sntg1, Snx10, Spag5, Sqstm1, Srcin1, Stau2, Stmn4, Stox2, Stx1b, Sult4a1, Sv2a, Swi5, Syngr1, Syngr3, Syt13, Tcaf1, Tenm1, Timm8b, Tmod2, Tpi1,
Tppp, Tpt1, Trim32, Trim44, Tspan3, Tspyl4, Tubb4a, Ube2ql1, Uchl1, Unc13a, Usp22, Vdac1, Wbp2, Wipf2, Zc3h15, Zcchc18
